Organism: Homo sapiens
Source: Enrichr library Jensen DISEASES
Set type: genes associated with a disease
Resource: http://diseases.jensenlab.org/

Genes (17):
- NUDT15 (nudix hydrolase 15)
- ELDR (EGFR long non-coding downstream RNA)
- LMO1 (LIM domain only 1)
- TPMT (thiopurine S-methyltransferase)
- RANBP17 (RAN binding protein 17)
- LYL1 (LYL1 basic helix-loop-helix family member)
- CRLF2 (cytokine receptor like factor 2)
- RCSD1 (RCSD domain containing 1)
- TAL2 (TAL bHLH transcription factor 2)
- ARID5B (AT-rich interaction domain 5B)
- NOL4L (nucleolar protein 4 like)
- TLX3 (T cell leukemia homeobox 3)
- P2RY8 (P2Y receptor family member 8)
- RAP1GDS1 (Rap1 GTPase-GDP dissociation stimulator 1)
- PHF6 (PHD finger protein 6)
- TLX1 (T cell leukemia homeobox 1)
- ITPA (inosine triphosphatase)

Gene list: Acute lymphocytic leukemia
